SLC41A2 (Homo sapiens): relations recorded in curated interaction databases

SLC41A2 interacts with AMIGO1 (IntAct) [PMID 32296183]; APEX1 (BioGRID) [PMID 28986522]; AQP6 (IntAct/BioGRID) [PMID 32296183]; CD79A (IntAct/BioGRID) [PMID 32296183]; CLN5 (IntAct/BioGRID) [PMID 32296183]; CREB3 (BioGRID) [PMID 21516116]; EBP (IntAct/BioGRID) [PMID 32296183]; ERGIC3 (IntAct/BioGRID) [PMID 32296183]; ERVFRD-1 (IntAct/BioGRID) [PMID 32296183]; FATE1 (IntAct/BioGRID) [PMID 32296183]; FNDC9 (IntAct/BioGRID) [PMID 32296183]; FUT3 (IntAct/BioGRID) [PMID 32296183]; GJA5 (IntAct/BioGRID) [PMID 32296183]; GJB5 (IntAct/BioGRID) [PMID 32296183]; GPR151 (IntAct/BioGRID) [PMID 32296183]; GPR42 (IntAct/BioGRID) [PMID 32296183]; GPX8 (IntAct/BioGRID) [PMID 32296183]; HHLA2 (IntAct) [PMID 32296183]; IGFBP5 (IntAct/BioGRID) [PMID 32296183]; IL27RA (IntAct/BioGRID) [PMID 32296183]; KASH5 (IntAct/BioGRID) [PMID 25416956, 32296183]; KIR2DS2 (BioGRID) [PMID 32296183]; KIR3DL3 (IntAct/BioGRID) [PMID 32296183]; LDLRAD1 (IntAct/BioGRID) [PMID 32296183]; LEUTX (IntAct/BioGRID) [PMID 32296183].
SLC41A2 interacts with LIME1 (IntAct/BioGRID) [PMID 32296183]; LMNA (BioGRID) [PMID 24623722]; LY6G6C (IntAct/BioGRID) [PMID 32296183]; LYVE1 (IntAct/BioGRID) [PMID 32296183]; MFF (IntAct/BioGRID) [PMID 32296183]; PDCD1LG2 (IntAct/BioGRID) [PMID 32296183]; PVR (IntAct/BioGRID) [PMID 32296183]; SHISAL1 (IntAct/BioGRID) [PMID 32296183]; SLC6A15 (IntAct) [PMID 32296183]; SSMEM1 (IntAct/BioGRID) [PMID 32296183]; TMEM237 (IntAct/BioGRID) [PMID 32296183].